One Carbon Metabolism WP1203
Drosophila melanogaster, FlyEnrichr library WikiPathways 2018

Set type: genes taking part in a curated pathway

Genes (12):
- Ahcy (Adenosylhomocysteinase)
- AhcyL1 (Adenosylhomocysteinase like 1)
- CG11089 (uncharacterized protein)
- CG1750 (uncharacterized protein)
- CG6415 (uncharacterized protein)
- Dhfr (Dihydrofolate reductase)
- Gart (GART trifunctional enzyme)
- Mthfs (Methenyltetrahydrofolate synthetase)
- Nmdmc (NAD-dependent methylenetetrahydrofolate dehydrogenase)
- pug (pugilist)
- Shmt (Serine hydroxymethyl transferase)
- Ts (Thymidylate synthase)
